GO0005114 type ii transforming growth factor beta receptor binding
Mus musculus, miEAA, miRWalk GO mature

microRNAs (11):
- mmu-let-7b-5p
- mmu-miR-122-5p
- mmu-miR-15a-5p
- mmu-miR-181a-5p
- mmu-miR-297a-5p
- mmu-miR-29b-3p
- mmu-miR-301b-3p
- mmu-miR-340-5p
- mmu-miR-425-5p
- mmu-miR-541-5p
- mmu-miR-9-5p
